# phagocytosis pathway

Organism: Rattus norvegicus
Source: Rat Genome Database Pathway Ontology annotations
Evidence codes: IEA electronic annotation

The phagocytosis pathway is used for the removal of unwanted material such as dying cells and also of foreign material. As such it is also part of the immune response. Various receptors on the surface of a phagocytic cell will recognize/bind material and induce signaling cascades.

Genes annotated directly: IEA from KEGG (171):
RT1-Ha, RT1-T24-4, Mpo, Colec11, RT1-Db1, Cd209c, RT1-S3, Vamp3, RT1-CE5, Tfrc, Cybb, Atp6v1c1, Atp6v0e1, Lamp1, RT1-T18, Rab5b, Nox1, Sec61a2, Ncf1, Cd36, RT1-DOb, Ncf2, RT1-CE16, RT1-Cl, C3,
Atp6v1h, Atp6v0c, RT1-CE1, Tuba8, RT1-N1, Dync1li1, RT1-Bb, Atp6v1g1, Cd36l1, Atp6v1e1, Ctsl, Cd209l1, Fcgr2b, RT1-M4, Tcirg1, Msr1, Atp6v0a2, RT1-CE4, Tubb2b, Sec22b, Scarb1, Atp6v1c2, RT1-A1, Colec12, Mrc1,
Marco, Tubb6, Sec61g, Tlr6, Dync1li2, Fcgr2a, Tlr2, Ctss, C1r, Tap2, Actb, RT1-DMb, Coro1a, Fcar, RT1-M10-ps1, Mbl1, RT1-CE2, Cd209a, RT1-CE12, Hgs, Tuba1b, Sftpa1, Eea1, Atp6v1b2, Tap1,
Comp, Tuba3a, Nox3, Calr, Cd209cl2, Cyba, M6pr, Itga2, Tubb2a, Dync2h1, Atp6v1e2, Stx12, Atp6v0d2, Tuba1c, Dync1i2, Atp6v1g3, Dync1i1, RT1-CE15, Canx, Thbs4, Sec61a1, Rab5c, Pik3c3, Tuba3b, RT1-M3-1,
Tuba1a, Pla2r1, RT1-M6-1, Itga5, RT1-T24-1, RT1-DMa, Atp6v0b, Atp6ap1, Itgb2, Rab7a, RT1-N2, RT1-CE7, RT1-M6-2, RT1-N3, RT1-CE14, Thbs2, Atp6v0e2, Tlr4, RT1-Da, Itgb1, Atp6v1b1, RT1-M2, RT1-DOa, Atp6v1f, Tubal3,
RT1-O1, Tubb5, Actg1, Dync1h1, Rab5a, Pikfyve, Mbl2, Thbs1, Stx18, Itgb5, Olr1, Clec7a, RT1-A3, Nos1, Atp6v0d1, Tubb3, Tuba4a, Atp6v0a1, Atp6v1d, RT1-A2, Clec4m, Fcgr1a, RT1-M1-2, Cd209e, Lamp2,
Stx7, RT1-CE11, Sftpd, Cd14, RT1-CE10, RT1-CE13, RT1-CE3, Itgam, Mrc2, Rac1, Atp6v1a, Rab7b, Atp6v1g2, RT1-Ba, Rilp, Ncf4, RT1-M1-4, Sec61b, Atp6v0a4, Itgb3, Fcgr3a

Further genes annotated to more specific terms (80):
Akt1, Akt2, Akt3, Amph, Arf6, Arpc1a, Arpc1b, Arpc2, Arpc3, Arpc4, Arpc5, Arpc5l, Asap1, Asap2, Cdc42, Cfl1, Cfl2, Crk, Crkl, Dnm1, Dnm1l, Dnm2, Dnm3, Dock2, Gab2,
Gsn, Hck, Inpp5d, Lat, Limk1, Limk2, Lyn, Map2k1, Mapk1, Mapk3, Marcks, Marcksl1, Myo10, Pak1, Pik3ca, Pik3cb, Pik3cd, Pik3r1, Pik3r2, Pik3r3, Pik3r5, Pip5k1a, Pip5k1b, Pip5k1c, Pla2g4a,
Pla2g6, Plcg1, Plcg2, Pld1, Pld2, Plpp1, Plpp2, Plpp3, Prkca, Prkcb, Prkcd, Prkce, Prkcg, Ptprc, Rac2, Raf1, Rps6kb1, Rps6kb2, Scin, Sphk1, Sphk2, Syk, Vasp, Vav1, Vav2,
Vav3, Was, Wasf1, Wasf2, Wasl

Identifier: PW:0001145
Parent terms: is a endocytosis pathway
Child terms with annotated genes: Fc gamma receptor mediated signaling pathway (85)
